Disease: multiple mitochondrial dysfunctions syndrome 2
Species: Rattus norvegicus
Database: Alliance of Genome Resources disease annotations
Description: A multiple mitochondrial dysfunctions syndrome that is characterized by increased serum glycine and lactate, developmental regression in infancy, an encephalopathic disease course with seizures, spasticity, loss of head control, and abnormal movement, and has material basis in autosomal recessive inheritance of homozygous mutation in the bolA family member 3 gene on chromosome 2p13.
Identifier: DOID:0080134
Synonyms: BOLA3 deficiency; MMDS2; multiple mitochondrial dysfunctions syndrome 2 with hyperglycinemia
Parent terms: is a autosomal recessive disease; is a multiple mitochondrial dysfunctions syndrome; is a glycine encephalopathy
Evidence codes: IEA electronic annotation

Associated genes (1):
- Bola3 (bolA family member 3): implicated via orthology, IEA based on BOLA3 (Hsa)
